Transcription factor: MGA (MAX dimerization protein MGA)
Species: Homo sapiens
Database: ChEA3 tissue library, endocrine glands
Content: genes co-expressed with the factor in samples of this tissue

Co-expressed genes (300):
BRWD1, DENND4A, ASB3, KAT6A, AGO3, KYNU, TNRC6B, SLC30A7, SMAD2, HNRNPA1P54, INTS6, TOR1AIP2, FRK, BDP1, RICTOR, MDM4, SENP5, PIAS2, PHC3, TTC28, MYO9A, CEP43, NOPCHAP1, WDPCP, INTU,
PALS2, RPAP2, DDX18P5, ZC3H11D, ZNF462, RAD54L2, ZBTB20, OR1L4, TET2, RP11-793H13.12, ZNF264, FAM241A, ZNF445, CCDC125, CCDC144A, SULT1B1, TULP4, OMG, SMG1P1, PAN3, NABP1, DCUN1D3, NF1, RC3H1, ZNF460,
KIAA1328, ZNF121, NEDD4L, BROX, HOOK3, ZNF611, CTD-2339M3.1, RP11-972L6.2, VPS13B, MYORG, SMG1, ERCC6L2, RP11-477E3.2, HELB, PARP15, ATXN3, TMEM45A, AC074367.1, CCDC122, CARMIL1, KPNA5, CCDC30, RP11-491H9.3, LRRK1, STK33,
BIRC6, ZNF26, RP11-210K20.6, AC008072.1, ALG11, ALMS1, RP11-359B20.1, FTO, ATAD2B, CHD2, RP5-1100E15.4, RP11-532F6.2, LCOR, HTR1DP1, NECAP1P2, RP11-9J18.1, LCLAT1, ZNF91, SBNO1, RP11-123C21.3, AC008280.1, RPL36AP48, FOXP1, ZFPM2, CFAP69,
RCC2P4, FAM228B, SYT14, XRN1, UBE2CP1, PARD6B, SF3B3, ATP8A2P2, B4GALNT2, ZC3HAV1, CYP3A5, SMG1P3, SBF2, USP8, ATP1B1P1, REL, RP1-134O19.3, KIAA0825, ANKS1B, RP11-680L20.1, RP3-388M5.8, SLC25A39P1, DR1, ZNF292, TRPS1,
MRPL57P8, AC092881.1, RP4-635A23.3, AVL9, RP11-124L9.2, FABP5P5, RP11-592P9.3, RP11-95J11.1, AC007679.4, DYNC2H1, SLC60A2, RBMS3, TPH2, HYCC2, RP11-106E7.1, MARVELD2, ANKRD36, RNF152, MIPOL1, CTC-470E21.1, PLCE1, EIF5A2P1, MTND2P11, JTBP1, RP11-474L11.5,
AC069213.4, ETNK1, FBXL20, BLOC1S6, ERVW-1, RP4-620E11.4, ANKRD12, ZBTB37, FBXO15, ATRX, GDAP2, CDKL5, NMD3, APOL4, RAF1P1, INPP5B, C4BPB, CCNB1IP1P1, PRELID1P3, MRPS33P2, ZNF782, RP4-591B8.2, TTC17, RALGAPA1, RP11-117N2.2,
ASH1L, RP11-289A15.1, TFPI, ZNF788P, SMG1P4, RP11-430C7.2, RPL17P17, ACOT11, KLRD1, HINFP, RNF169, MYO10, ZNF268, TTC7B, YBX1P3, ZNF859P, KCTD9P5, TUBB4BP2, TOGARAM1, TBC1D8B, AP000769.1, STARD9, RREB1, SP100, AFG2A,
SYDE2, RP11-201O14.2, RP11-340C20.3, RPL39P26, DNAH14, RP11-17E4.1, ASTN2, OPHN1, ABCC9, TIGD1, SLC30A4, POU2F1, SLITRK5, TAS2R40, AC003989.4, RP1-37M3.8, CIAO2AP1, MX2, KB-1562D12.2, MTCYBP3, NDUFB4P6, RPL23AP70, HERC4, CFAP54, OTUD4P1,
NDUFA3P2, PLEKHA3, HLA-DQA1, PER2, RP11-416A17.1, PCDH9, RP11-809N8.6, RP11-477L16.2, COX5BP3, RP5-1041C10.3, SDHCP3, OR5C1, RP11-311B14.1, PKD1L2, RP11-598O12.1, CNOT2, TMEM182, ZNF506, METTL21AP1, TAS2R13, TMEM212, EML6, SRD5A1, SLC2A3P4, SACK1A,
RP11-697N18.2, AC006994.1, FCF1P5, AMZ2P2, NDUFA8P1, RPL23AP36, ADNP, FP325331.1, ADAMTSL3, ATF7IP, ZNF471, RP11-164H5.1, RPEP3, RP11-239C9.1, ZNF562, AC108059.4, ARID3A, DNMT3A, PTGR3, HELZ, ZBED6, RP11-267N12.2, MSR1, TMEM192, KMT2C,
CACNA1A, CCDC144BP, VPS13C, SFT2D2, DDHD1, TAS2R43, RP1-3E10.2, RGPD8, RP11-420K10.1, RP11-567O18.1, RP11-655B23.1, RP11-882I15.1, AC083875.2, OR52B5P, FKBP1AP2, FBXW7, TIMM9P2, CTD-2275D10.2, JMJD1C, SCAF8, ZNF791, SETX, CTD-2017C7.3, SHISA9, DPP6
